Organism: Homo sapiens
Source: Enrichr library Cancer Cell Line Encyclopedia
Set type: genes highly expressed in a cancer cell line relative to other lines
Resource: https://portals.broadinstitute.org/ccle/home

Genes (52):
- ACOXL (acyl-CoA oxidase like)
- ADAM8 (ADAM metallopeptidase domain 8)
- ADGRF1 (adhesion G protein-coupled receptor F1)
- ADGRF5 (adhesion G protein-coupled receptor F5)
- BLID (BH3-like motif containing, cell death inducer)
- C1orf220 (chromosome 1 putative open reading frame 220)
- CCDC17 (coiled-coil domain containing 17)
- CFAP53 (cilia and flagella associated protein 53)
- DNAH2 (dynein axonemal heavy chain 2)
- DNHD1 (dynein heavy chain domain 1)
- EPHX3 (epoxide hydrolase 3)
- FAM184B (family with sequence similarity 184 member B)
- GCLC (glutamate-cysteine ligase catalytic subunit)
- GUCY1B2 (guanylate cyclase 1 soluble subunit beta 2 (pseudogene))
- HCG27 (HLA complex group 27)
- HEATR4 (HEAT repeat containing 4)
- HYAL1 (hyaluronidase 1)
- IFNE (interferon epsilon)
- KLHL31 (kelch like family member 31)
- KRTAP4-1 (keratin associated protein 4-1)
- LHB (luteinizing hormone subunit beta)
- LHX1 (LIM homeobox 1)
- LOC100128840
- LOC100130111
- LOC100505877
- LOC100506358 (uncharacterized LOC100506358)
- LOC100506403 (uncharacterized LOC100506403)
- LOC100652768 (uncharacterized LOC100652768)
- LOC339894
- LOC400680
- LPIN3 (lipin 3)
- LRP2BP (LRP2 binding protein)
- MIR503HG (MIR503 host gene)
- MT1M (metallothionein 1M)
- NCDN (neurochondrin)
- NOX5 (NADPH oxidase 5)
- OR2J2 (olfactory receptor family 2 subfamily J member 2)
- PNPLA5 (patatin like domain 5, triacylglycerol lipase)
- PRM2 (protamine 2)
- PSORS1C1 (psoriasis susceptibility 1 candidate 1)
- RAB40A (RAB40A, member RAS oncogene family)
- RASA1 (RAS p21 protein activator 1)
- RNF151 (ring finger protein 151)
- SLC67A1-AS (SLC67A1 antisense RNA)
- ST20 (suppressor of tumorigenicity 20)
- STX1A (syntaxin 1A)
- TACR1 (tachykinin receptor 1)
- UBE2K (ubiquitin conjugating enzyme E2 K)
- VWA7 (von Willebrand factor A domain containing 7)
- ZNF473CR (ZNF473 cis regulating lncRNA)
- ZNF718 (zinc finger protein 718)
- ZSCAN20 (zinc finger and SCAN domain containing 20)

Gene set: NCIH1373 LUNG
